GO term: regulation of Ral protein signal transduction
Species: Drosophila melanogaster
Database: Gene Ontology annotations
Description: Any process that modulates the frequency, rate or extent of Ral protein signal transduction.
Identifier: GO:0032485
Parent terms: is a regulation of small GTPase mediated signal transduction
Regulates: regulates Ral protein signal transduction
Aspect: biological process
Evidence codes: IBA biological aspect of ancestor; ISS sequence or structural similarity

Genes annotated directly (1):
- RalGPS (Ral GEF with PH domain and SH3 binding motif): involved in, ISS; IBA
